Organism: Homo sapiens
Source: Harmonizome dataset Reactome Pathways 2024
Set type: pathway
Association: protein-pathway associations from curated pathways
Measurement: association by literature curation

Genes (7):
GPX2 GPX1 ALOX12B ALOXE3 ALOX12 ALOX15 GPX4

Gene set: Synthesis of 12-eicosatetraenoic acid derivatives
Link: https://reactome.org/PathwayBrowser/#/R-HSA-2142712
